# membrane raft

Organism: Nakaseomyces glabratus CBS 138
Source: Gene Ontology annotations
Aspect: cellular component
Evidence codes: IEA electronic annotation

Any of the small (10-200 nm), heterogeneous, highly dynamic, sterol- and sphingolipid-enriched membrane domains that compartmentalize cellular processes. Small rafts can sometimes be stabilized to form larger platforms through protein-protein and protein-lipid interactions.

Genes annotated directly (1):
- CAGL0L02211g: located in, IEA

Further genes annotated to more specific terms (2):
- CAGL0E06160g
- CAGL0K03487g

Identifier: GO:0045121
Synonyms: lipid raft
Parent terms: is a membrane microdomain
Child terms with annotated genes: plasma membrane raft (2)
